FNTB (Homo sapiens): relations recorded in curated interaction databases

FNTB interacts with ACTA2 (IntAct/BioGRID) [PMID 24981860]; AGXT (IntAct/BioGRID) [PMID 32296183]; APOL6 (IntAct/BioGRID) [PMID 32296183]; ARFGAP1 (IntAct/BioGRID) [PMID 28514442, 33961781]; ARNT2 (IntAct/BioGRID) [PMID 28514442]; ATP6V0D1 (BioGRID) [PMID 35831314]; ATPAF2 (IntAct/BioGRID) [PMID 32296183]; AUP1 (IntAct/BioGRID) [PMID 26186194, 28514442, 33961781]; AURKAIP1 (IntAct/BioGRID) [PMID 28514442, 33961781]; AVP (IntAct/BioGRID) [PMID 28514442, 33961781]; BAP1 (BioGRID) [PMID 35446349]; BLTP3B (IntAct/BioGRID) [PMID 26186194, 28514442, 33961781]; C10orf71 (IntAct/BioGRID) [PMID 28514442, 33961781]; CAMKV (BioGRID) [PMID 33961781]; CAPN1 (IntAct/BioGRID) [PMID 26186194, 28514442, 33961781]; CAPN2 (BioGRID) [PMID 33961781]; CAPN8 (IntAct/BioGRID) [PMID 28514442]; CAPNS1 (BioGRID) [PMID 26186194]; CAST (IntAct/BioGRID) [PMID 26186194, 28514442, 33961781]; CCDC24 (IntAct/BioGRID) [PMID 32296183]; CCR1 (BioGRID) [PMID 33961781]; CENPF (IntAct/BioGRID/HPRD) [PMID 10852915, 26186194, 28514442, 33961781]; CHCHD2 (IntAct/BioGRID) [PMID 24981860]; CPA6 (IntAct/BioGRID) [PMID 28514442, 33961781]; CWC15 (BioGRID) [PMID 33961781].
FNTB interacts with CYFIP1 (BioGRID) [PMID 26344197]; DCAF7 (IntAct/BioGRID) [PMID 28514442, 33961781]; DGKZ (BioGRID) [PMID 33961781]; DHX57 (IntAct/BioGRID) [PMID 26186194, 28514442, 33961781]; DMWD (IntAct) [PMID 32814053]; DNMT3L (BIND) [PMID 15451670]; DSG4 (BioGRID) [PMID 33961781]; DUSP14 (BioGRID) [PMID 33961781]; DYRK1A (IntAct/BioGRID) [PMID 23602568, 26186194, 28514442, 33961781]; E2F1 (BIND) [PMID 12808131]; EN1 (BioGRID) [PMID 33961781]; ENPP1 (IntAct/BioGRID) [PMID 26186194, 28514442, 33961781]; FAM117B (IntAct/BioGRID) [PMID 26186194, 28514442, 33961781]; FAM131B (IntAct/BioGRID) [PMID 28514442]; FAM53C (IntAct/BioGRID) [PMID 26186194, 28514442, 33961781]; FNTA (BIND/IntAct/BioGRID) [PMID 11687658, 12036349, 12825937, 15170324, 15248757, 15451670 and 6 more]; GBP1 (HPRD) [PMID 8830800]; GLYR1 (IntAct/BioGRID) [PMID 26186194, 28514442]; GOSR1 (BioGRID) [PMID 35271311]; GRIP1 (IntAct/BioGRID) [PMID 26186194, 28514442, 33961781]; HDAC6 (BioGRID) [PMID 19228685]; HNF1A (BIND) [PMID 14988562]; HNF4A (BIND) [PMID 14988562]; HOOK2 (IntAct/BioGRID) [PMID 26186194, 28514442, 33961781]; HOOK3 (IntAct/BioGRID) [PMID 26186194, 28514442, 33961781].
FNTB interacts with HOXC8 (IntAct/BioGRID) [PMID 32296183]; HRAS (HPRD) [PMID 2217184]; INTU (IntAct/BioGRID) [PMID 28514442]; KCNS3 (IntAct/BioGRID) [PMID 28514442, 33961781]; KRAS (BIND/HPRD) [PMID 9657673, 12374986]; KRBA1 (IntAct/BioGRID) [PMID 32296183]; KRT31 (BioGRID) [PMID 33961781]; KRT34 (BioGRID) [PMID 33961781]; LATS2 (IntAct/BioGRID) [PMID 32707033]; LBHD1 (IntAct/BioGRID) [PMID 28514442, 33961781]; LMNB2 (IntAct/BioGRID) [PMID 26186194, 28514442, 33961781]; LPIN2 (BioGRID) [PMID 33961781]; LRRC15 (BioGRID) [PMID 33961781]; MINK1 (BioGRID) [PMID 33961781]; MRM1 (BioGRID) [PMID 33961781]; MRPS11 (IntAct/BioGRID) [PMID 28514442]; NAP1L1 (IntAct/BioGRID) [PMID 26186194, 28514442, 33961781]; NDUFAF7 (IntAct/BioGRID) [PMID 26186194, 28514442, 33961781]; NPLOC4 (BioGRID) [PMID 22863883]; OVOL2 (BioGRID) [PMID 33961781]; P2RX2 (BioGRID) [PMID 33961781]; PAFAH1B1 (BioGRID) [PMID 35831314]; PGGT1B (BioGRID) [PMID 24981860]; PITHD1 (IntAct/BioGRID) [PMID 26186194, 28514442, 33961781]; PPM1B (BioGRID) [PMID 26186194].
FNTB interacts with PRKN (BioGRID) [PMID 35256949, 35509820]; PRNP (IntAct/BioGRID) [PMID 29791485]; PRPSAP2 (IntAct/BioGRID) [PMID 28514442, 33961781]; PTP4A1 (IntAct/BioGRID) [PMID 26186194, 28514442, 33961781]; PTP4A2 (IntAct/BioGRID) [PMID 17353931, 28675297]; PTP4A3 (IntAct/HPRD) [PMID 10747914, 17353931]; RAP2A (IntAct/HPRD) [PMID 15451670]; RPL10 (BioGRID) [PMID 33961781]; RPL17 (BioGRID) [PMID 33961781]; RPL18 (IntAct/BioGRID) [PMID 28514442, 33961781]; RPL23A (BioGRID) [PMID 33961781]; RPL23AP32 (BioGRID) [PMID 33961781]; RPL27A (BioGRID) [PMID 33961781]; RPRD1A (BioGRID) [PMID 22863883]; RRAS2 (BioGRID/HPRD) [PMID 15451670, 26186194, 33961781]; SELENBP1 (BioGRID) [PMID 33961781]; SMG9 (IntAct/BioGRID) [PMID 32296183]; SMPD2 (IntAct/BioGRID) [PMID 26186194, 28514442, 33961781]; SNX33 (BioGRID) [PMID 33961781]; SPDL1 (IntAct/BioGRID) [PMID 26186194, 28514442, 33961781]; SPRED1 (IntAct) [PMID 32814053]; TAF1 (BIND) [PMID 12808131]; TFPI2 (BioGRID) [PMID 33961781]; TLX3 (IntAct/BioGRID) [PMID 32296183]; TOP3B (BioGRID) [PMID 35748872].
FNTB interacts with TP53TG5 (IntAct/BioGRID) [PMID 28514442, 33961781]; TRIM67 (BioGRID) [PMID 36215168]; TROAP (IntAct/BioGRID) [PMID 26186194, 28514442, 33961781]; UBB (IntAct/BioGRID) [PMID 26186194, 28514442, 33961781]; UBE2O (BioGRID) [PMID 34921745]; UGGT1 (BioGRID) [PMID 22863883]; YKT6 (IntAct/BioGRID) [PMID 26186194, 28514442, 33961781]; ZNF691 (BioGRID) [PMID 33961781].
FNTB is in a complex with FNTA (IntAct/CORUM) [PMID 11687658, 14681455].